Disease: Celiac disease in children
Species: Homo sapiens
Database: DisGeNET, all sources
UMLS: C3826604
Class: Disease or Syndrome

Score below 0.1, mostly text-mined (6):
TGM2, TNF, HLA-DQA1, HLA-DQB1, HMGB1, IL6
